Factor: ZBTB40 (zinc finger and BTB domain containing 40) (part 2 of 5)
Species: Homo sapiens
Database: GTRD 20.06
Method: at least one ChIP-seq meta-cluster of the factor in the promoter, -1000 to +100 bp from the transcription start site

Bound genes, continued:
ZNF251, CDKN2C, LTBP2, AC083880.1, ENSG00000233937, ZNF267, LINC02539, ARF5, DNAAF4-CCPG1, C14orf93, ATP6V0E2-AS1, SEZ6L2, GPR158, PSRC1, ZNF346, MYL5, CD72, AL731575.1, MED22, PARL, HOXC-AS1, IGFL2-AS1, ZNF616, MTM1, CDK12,
CCZ1B, LOC124904917, TMEM97, RAB39B, COX19, POLR2J, CDH13-AS2, TDRD6-AS1, ZCCHC17, BTBD1, NFX1, MOAP1, RNY1P9, SLC25A5, IL2RB, MIR4999, DAO, XPNPEP3, VPS33B-DT, AC084871.1, RN7SL633P, IGLV3-19, ZNF549, NIPA1, RREB1,
EHMT1, MAP3K11, ENSG00000260219, MICOS10-DT, RPS20, ENSG00000215067, DDX55, PCOLCE-AS1, GVINP1, PLEKHM2, SYS1, RLF, PIMREG, ENSG00000269590, ENSG00000272741, ENSG00000144455, SYT7, COPS3, UBN2, MRPL30, PARPBP, AC104116.1, COQ10B, ELOA, UQCC2,
ENSG00000275656, SIRAL1, PSMB4, PPIL3, H2BC11, ENSG00000279886, SNORD43, PRRG2, DDX47, ENSG00000188086, ENSG00000274114, MRPL45, RPAP1, GSTZ1, MASTL, ACTR5, DNTTIP2, ASCC2, IPPK, SLC38A9, POFUT1, ZRANB3, PDHB, ZNF155, ENSG00000241353,
HNRNPH1, TAF8, PPIA, POLA1, DDX11-AS1, MAP1S, PARN, RNU5E-4P, NMT2, NUP93-DT, CSNK2A2, XXYLT1, AC104435.2, ENSG00000255439, ENSG00000223473, ZNF582-DT, GINS3, MIGA1, HIPK2, THBS4, RPL23AP79, PPEF1, UBE2E2-DT, LINC01625, ZNF91,
FAM149B1, VAMP3, MTRES1, SPACA5, MEF2C, DAD1, LRRC37A5P, TSPAN12, HDGFL2, EME1, LOC101928525, TMEM208, SUPT20H, XPR1, JAK2, CBX7, ZBTB7B, ENSG00000279086, ZNF264, DERL1, NAP1L4, NDUFA7, DDRGK1, LGALS3BP, NPDC1,
C2CD5, STEEP1, ARL2, ENSG00000280426, ENSG00000276805, ZNF175, SNX27, MIR5091, ATP5MF-PTCD1, POLR3K, GPR176-DT, LIX1L-AS1, GOLGA2, SNORA24, PRSS23, PHF19, LHFPL5, SMG8, ZNF658, TRMT2A, KCTD5, AL451137.2, ARL5A, TSN, PDE4A,
CALB1, ACTR1A, POP4, KCTD3, PSMB10, ENSG00000277427, ZYG11A, AC145285.3, LINC01126, TXN, RNA5SP237, FKBP3, HSDL1, ENSG00000229944, KIFAP3, EYA3, DAGLB, SH3BGRL2, TICAM2, WDSUB1, ACSS2, SAMM50, TMEM161A, SLX4, NUP107,
OLFML3, ASIC4, SLC7A8, OASL2P, S100A2, COQ4, SIL1, RPE, USP2-AS1, LOC388282, DYRK2, OARD1, ATOSA, ENSG00000280161, ENSG00000278200, ZNF333, PPAT, RUFY3, SMPD4, SCP2, LINC00485, AGPAT3, DEF8, UFSP1, EPHB6,
ENSG00000229388, CDC40, AMIGO2, CCDC71L, COX7B, ENSG00000230138, NUDC, SIGIRR, KATNIP, GRSF1, INTS10, TLDC2, SCFD1, SCIMP, AC124067.1, ENSG00000236869, PPP2R3C, SWT1, CUL9, AC243829.1, CALCOCO1, IL5, PPRC1, RN7SL290P, LINC00240,
DDOST, RNA5SP96, WDR26, SWSAP1, NLRP7, CCDC149, ENSG00000253917, ZNF507, ITFG2-AS1, PFDN6, MED31, ENSG00000272657, MKLN1, FAHD1, CATSPER1, BAG4, CNPY3, ZNF567, CEPT1, ENSG00000279913, ENSG00000272772, AC025278.1, CDK8, AL356488.2, ECH1,
FADS1, PPP1R21, PLCD1, ERN1, TMEM11, AC008875.1, GOLGA7B, BTG3, ROGDI, FBXW7, CEACAM7, HAUS2, ANGPTL4, TRIM16L, PLAUR, EMP3, SCN1A, SLC38A12, KDM4B, ZNF780B, ENSG00000230400, VSIG2, TFEB, ENSG00000264920, ENSG00000232104,
BCRP4, AKR1D1, ZBTB21, ETAA1, IFT81, CCM2, NECAB3, UGP2, UPF1, KEAP1, AL360268.1, TDRKH-AS1, RFNG, AC007570.1, RFXANK, TIGAR, AHSA1, CSRP1-AS1, PSME3, MACROH2A1, PCBD1, HSPBAP1, SNORA16A, GGA1, SRCIN1,
SCLY, ZNF174, MED6, SAMD11, INHA, RHOBTB3, DHX9, ENSG00000268849, AC130650.1, SNHG12, GSKIP, UFM1, GMPR2, UCP2, HRAS, GDF3, TGM2, ANKRD17-DT, LINC01143, PXN-AS1, QRICH1, PPDPF, CBLL1-AS1, TMEM217, CLP1,
CRTC3-AS1, TMEM80, SLC25A3, ENSG00000258082, FDPSP8, PPP4R3B-DT, AKAP10, AC145124.1, CERS5, MAP3K20, MIR22HG, AAMDC, TSC22D2, ENSG00000254333, APIP, RUVBL1, FHL2, BCOR, ENSG00000255507, KIAA2013, ALDH1A2, PTPRS, BLTP3A, MOCS2-DT, LOC105369908,
GGNBP2, AGPAT2, MIR3929, IMPACT, XPO1, ENSG00000258186, C9orf78, ELN, TPM4, RNU6-1227P, CHLSN, COG7, SLC39A9, GADD45B, LINC00881, RNA5S17, ENSG00000279368, PHTF2, VIPAS39, ATP8A1, MRPS22, C2orf42, RAB11FIP3, DRC3, RN7SL862P,
TNC, AL512604.3, RIC8B, IGKV2D-18, PSMG4, TCIRG1, TUBGCP4, ENSG00000225173, RBM25, ATG16L1, RAB11B-AS1, DNM1L, HERPUD2-AS1, FIRRM, ENSG00000279230, SLC12A2-DT, TAGAP-AS1, ENSG00000272663, HCCS, SPTY2D1, RXRB, TBX1, MIR1302-3, LOC124903372, PRR11,
MRAS, TRIM3, KIF16B, ENSG00000224786, MICOS13, LOC105370532, ZNF189, ETFB, SPG21, DIS3, RCC1L, RAC3, DGKZ, DHODH, SERBP1, ZNF165, METTL3, MIR4757, ICAM4-AS1, PLD3, FAM43A, MANEAL, MOV10L1, KHDC1, PSMB1,
ERCC6L2, NAB2, COPB2-DT, BMAL1, ASB6, ARMC1, ZNF142, SCTR-AS1, LOC105369728, ZMAT3, TSPAN1, ENSG00000243501, TRG-AS1, PPFIBP2, PGBD5, EIF5A, CAB39L, DLST, TOR4A, SLC25A51, SON, MRPL50, VPS54, INPP5B, ENSG00000244879,
DYNC1LI2-DT, AC012485.1, URB1, ENSG00000233797, BZW1, PHF1, ENSG00000233720, RN7SL371P, DNTTIP1, GNL3, DNAJB11, ENSG00000275646, G2E3, DLGAP4, LINC02458, HADHB, SLC28A2-AS1, IRAK4, ANKRD63, ENSG00000248503, ZNF35, CPXM1, FAM229B, FZR1, ZNF581,
ENSG00000272172, USF3, SFT2D2, CACNA1F, LINC01229, MACC1, AC233992.1, CCNG2, OXSR1, COX4I1, EDARADD, ENOPH1, SYN3, PPP1R14B-AS1, TEDC1, PAMR1, RPL13P5, MFN2, MRPS16, GPATCH2L, ENSG00000272933, LINC00958, INTS13, TUBGCP2, ENSG00000180385,
ORMDL2, IL1B, HKDC1, CASP3, SPTLC1, APBA3, CIAO3, MCCC2, RTBDN-AS1, OAS3, RPL17, SQLE-DT, ENSG00000247699, ENSG00000280194, RGS2, MOGS, CBLN3, PLK3, RPRD1B, RNVU1-6, MRPL54, MEAK7, SDAD1, RNU7-27P, NELFA,
LTBP4, TTC19, DALRD3, PRDX6, MIR219A1, SEMA7A, LINC01300, AKR7A2, SPACA1, ETV3, IDI1, EFEMP2, ENSG00000148362, BIRC6, ESCO2, DNAJB12, RNF185, MAGEA12, RPS7, PGAP3, RHOA, ENSG00000258790, POLR2E, MRPS5, AGXT,
FAM78A, EMSY, ENSG00000223478, MYO19, DUSP6, COL20A1, ST20, CTSB, WDR45, LRRC46, ENSG00000267475, FBXO9, SSBP1, IFT70A, GPR160, GRM7, ENSG00000267022, ENSG00000252211, MRPS28, PTH2, ENSG00000268870, PLBD2, MLLT10, CLTB, UBE2O,
NBPF11, JAGN1, GLCCI1, NEIL1, KICS2, PNPLA2, YY1AP1, AL020996.1, UQCRFS1-DT, ZBTB45, PGAP2, CISH, RNVU1-3, TIMM10B, PIK3R3, DOCK8, CLPTM1, STAM-DT, IBA57-DT, LINC02709, RPP40, NAXD, CPEB3, ZNF418, UCK1,
CFAP410, SNORD59A, ENSG00000237453, ENSG00000260774, CCDC57, DDX49, WSB2, SURF4, ZNF547, ENSG00000253882, NME6, CLDN12, PIGP, ZDHHC4, ENSG00000250496, MCM5, TRMT10C, MARCHF6-DT, SERINC3, FLYWCH1, BRD2, ZKSCAN2-DT, AKAP11, COMMD2, LINC00466,
ENSG00000271443, SUCO, TSG101, ZNF517, CARD8-AS1, ZC3H14, RPL37A-DT, MAP4K3-DT, MIOS, AREG, C16orf86, DNAJC9, ENSG00000202360, TMBIM6, CSTF3-DT, ODR4, ZKSCAN3, DDHD2, PCDHB9, ENSG00000273049, IARS1, TMEM198, GPHRA, ADCY7, FDXR,
AC068473.5, MINDY1, ZNF619, LINC00896, DNAL1, GFUS, ENSG00000255104, ISG20, ENSG00000248275, ENSG00000255254, USP49, ENSG00000224311, AL031848.2, ENSG00000267581, FBXL6, ARHGEF12, DLL1, FOXL2NB, ABCB10, EMG1, POMT2, RUVBL2, ASB1, SLC10A7, ENSG00000280403,
MRPL20, SPRY2, TPTE2-AS1, MIR3646, RAF1, SREK1IP1, ENSG00000263020, SUCLG1, SLC34A1, LINC03052, LPXN, TFB1M, LINC01209, YIF1B, IFI6, ENSG00000240429, MTOR, MRRF, KAZALD1-DT, CMC2, CXXC1, ENSG00000272562, SNORD84, HMGB1P50, LINC02608,
FBXO8, LINC03099, YIPF2, RN7SL521P, FGD6, PIGC, SMAD5, PLA2G4E-AS1, MRM1, ATG4B, ENSG00000283515, ENSG00000249494, TGFBI, MAP3K14, ENSG00000233695, WNK4, CDK9, AC120498.9, PNKP, ZFX, ZSWIM4, KIRREL2, KIF18A, AC009126.1, ARCN1,
TFAP4, CHCHD1, CSNK2B, BRSK1, RNF43, ENSG00000260404, ANKRD37, POGLUT3, SCRIB, FAR2-AS1, KCTD18, SLC25A6, ING4, EMG1-1, ZBTB32, SIX5, SPAG7, SYNJ2BP, RSF1, ENSG00000272146, ENSG00000124224, HSPA5, AC009139.1, TTC27, DCAF11,
PAN3, LAMTOR4, RPL23AP77, CREB3, SLC39A4, HECTD3, AGL, KRABD1-AS1, DPCD, LARP7, UROS, THEM4, EOLA2, UQCRB, MICU1, ZC3H15, SLK, HIGD2A, MRFAP1L2, ENSG00000273433, HNRNPAB, ENSG00000158747, ZNF19, CLDND1, POFUT4,
MIR210HG, ANKRD13A, ATP5F1C, E2F5, SHMT2, ENSG00000267416, ENSG00000248693, MIF4GD-DT, ENSG00000229582, CCDC24, AL360270.3, ZNF630, BLOC1S6, SLC24A1, AP001160.3, AL138895.1, PPFIA3, ZEB1-AS1, MTCO2P4, ACTB, UVRAG, RPL37A, MIF4GD, AP001107.3, EGFL7,
NUCB1, KLRK1-AS1, ENSG00000151067, TUBB4B, SPA17, MAP4K4, ZNF280C, SMIM7, SUB1, TARDBP, LINC02579, WSB1, CWC27, SYNGAP1, SAMMSON, SLC60A2, TRAPPC3, HNRNPA3, AC005381.1, ENSG00000203709, RARG, CRACR2B, UBE2V2, TNXB, UBE2F-SCLY,
ZNF560, CD33, RUFY2, PLOD3, SEC24AP1, SIDT2, SRGN, EXOSC3, COMMD3, CNOT6, SNN, PTGDS, MIR548AT, ANKRD23, LINC01234, RNU6-625P, GALNT7-DT, RPS6P21, TNFRSF19, PATL1, ZNF436, LINC00620, CDCA5, ENSG00000219532, ZNF576,
ZNF484, AC005486.1, ADSS2, ALOX5AP, DEF6, ZSWIM9, ENSG00000273291, TPGS1, GABARAP, LY96, OTUD6B-AS1, TM6SF1, RNFT2, GPSM3, ARRDC3-AS1, SRGAP2C, SOCS7, MORN1, ZNF578, UBAP2L, KRT18P55, SCAT2, RN7SL688P, ENSG00000265008, AP001267.2,
KIAA0319L, DNMT1, MIR6813, FAM181B, RRS1-DT, SPDL1, NSMCE2, BLOC1S1, AGBL2, EPB41L5, TGILR, RNVU1-2, ENSG00000265888, RAB14, RHOC, ENSG00000279539, GAS1RR, AC135048.3, GALM, GNPAT, PTEN, YBX1, PIAS1, TMEM106C, AAR2,
RAD52, ENSG00000213888, ENSG00000254699, GCC2-AS1, SPG11, EMC1-AS1, FIP1L1, TRPV2, KRT34, MYC, ELAC2, VPS53, AC016722.3, CCDC15, GFI1, UFD1-AS1, ERCC5, SLC29A2, ENSG00000111780, FLJ46284, FUZ, PXYLP1, ENSG00000280277, ARID1A, LOC124904642,
SYNJ1, RBMXL1, VPS13B, CCNA2, TTC7A, TCF25, RAB33B, LYRM1, LYPD5, ENSG00000227910, COX7A2L, HMGB1, MTRF1L, PPIH, ENSG00000272273, AGBL3, CABP1, CFAP74, SLC25A45, MIR4765, AC017083.1, TEP1, DNAJA3, ENSG00000282278, ADAM9,
ENSG00000256028, ENSG00000273724, ENSG00000228274, BUD31, ENSG00000273004, MNX1, NAA60, FBXL8, TRIR, LUC7L, BSCL2, ENSG00000234233, MXRA8, GRWD1, MYO1D, RNF214, AC104187.1, RPS16, RPL10, KATNB1, ENSG00000267827, SKA2, ZNF8-DT, ENSG00000256861, ECE2,
ILRUN, GPR37, NCEH1, ENSG00000158169, NOMO1, CYB5D1, ENSG00000279691, SPACA6, TRAPPC10, E2F2, MAZ, JAK3, ITPR1, ENSG00000264300, EXOC3, AL359878.1, SELENOS, PRRT1, GAD1, C8B, ENSG00000229862, STT3A, EMC3, CPEB4, PDGFB,
RPLP2, SPTSSA, JAM3, RNF216, THAP12, ENSG00000260493, LYSMD1, MAN1C1, DESI2, ZNF747, MTMR2, KCNC1, HARBI1, NLRX1, LAMTOR5-AS1, MARCHF4, DLG4, TAF11, ACKR1, FYRD1, KIF15, ATPAF1, MRPS10, RAP2C, SLEAR,
KLF6, ARL1, RPL23AP5, ZNF890P, HSP90B1, RLIG1, MIR6853, VEZF1, ASPM, SMIM15, CYP2E1, AC092720.1, PHLPP1, KEL, SORBS1, GYPA, BSG, EZH2, ZNF800, SUV39H2, STX12, NR1D1, PFDN2, NEK4, LAP3,
PSMF1, HADH, UBE2Q2P13, ODF2L, RNF115, PRR14L, VARS2, TRAF4, ENSG00000232947, FECH, AURKC, RN7SL181P, ZCCHC8, RAVER2, GRIPAP1, CHN1, AL139246.5, ENSG00000230155, LOC102723305, LOC124904963, WFDC3, ZPR1, EIF2S1, NET1, AC025187.1,
PSME3IP1, CLUH, IKZF4, B9D1, ENSG00000255234, CATSPERB, PEX11G, TCF7, LOC100419928, KIAA0586, SH2B1, ENSG00000169084, KAT14, HDGF, CCDC8, TAGLN2, ZGRF1, TBC1D20, NUDT1, AL732314.6, PLAU, TUSC3, TSPAN14, DHRS7B, CEP57L1,
ENSG00000275468, RNF34, ENSG00000279590, ZNF185, CCNK, PCGF1, PPP1R12C, TMEM87A, CDK5RAP3, DBI, GUSB, CENPL, PPP2R3B, PCNP, REXO2, PHLDB1, CLN5, PCM1, COMMD6, MIR212, ENSG00000235237, ZBTB49, LIAS, RCHY1, PRKCI,
CBR4, ENSG00000260735, TRIT1, HIP1, MIR3160-1, KCNG1, C16orf54, NDFIP2, TRMU, DNAJC19, N4BP3, TRIM39, BCL6B, APTR, DUSP13B, STK4-DT, NIBAN2, TMED4, ID1, KLK8, RRP12, PLS1, WASF1, ENSG00000215790, CHMP4A,
ACTN1-DT, AC134043.2, CNIH2, PSMG3-AS1, INSIG1, HCFC2, PKP3, AC023421.1, TMX4, SLC25A16, CCAR1, NPRL2, DDR2, SCAT1, C14orf119, RPA3, CREB3L2, SDHAF1, LOC105373418, ENSG00000229970, AP1AR, AL022323.3, SMTN, CFAP298-TCP10L, PRKAR1A,
AC001226.1, FBXL18, RBM15, ZMAT2, EVI2A, EIF2B5, MIR548I1, MRPL16, DECR2, GATB, TNS1, ENSG00000255050, LINC00467, TXNRD1, ENSG00000271857, RAI1, BCAT1, TMEM167B, BIRC3, OSGEPL1-AS1, PRMT2IP, IGHMBP2, ENSG00000269403, ABCD4, LENG1,
ENSG00000267001, AL391869.1, H3C13, DBNL, ENSG00000221990, CDH13, CEACAM1, AMD1, MAP3K4, ENSG00000260475, AC103591.3, LINC01551, INSIG1-DT, STAG3L5P, ENSG00000233396, AP003068.1, RABGAP1L, PLPP6, ERAL1, AL355300.1, ENSG00000260923, ENSG00000063587, GDF9, TRPC7, FIS1,
ZNF431, FRRS1, ENSG00000275645, PARP3, HOXB-AS4, SIRT2, CEP131, DNAAF19, SLC25A42, MPLKIP, AP1B1, FAM174A-DT, ENSG00000268643, ECHDC2, CCDC146, LOC105374593, ZNF585B, PRPF40A, ENSG00000228015, RNF26, IGLV1-36, SOWAHC, VAC14, MAP2K5-DT, HOXC9,
TAF12, LARS1, TMEM209, TSPAN31, AC106028.2, RBM43, TIMM9, GET1, HMGN2, LINC02367, SNORD58B, Z99916.1, CPNE5, NAXEP1, MRPL10, AGK-DT, DNAJC24, ZNF524, ENSG00000232706, DELE1, ATP6V0D1-DT, RAD51-AS1, LAMTOR2, TMEM59, AL355075.3,
AC104564.3, LINC02615, NFU1, ARL2-SNX15, PIP4K2C, CCNT1, DHX29, SCAMP4, NICOL1, STRN4, MAP2K5, SECISBP2, BKGD, POMZP3, BLTP1, MIR762HG, CBLB, CHD4, CMBL, OR1Q1, TDRD7, RAB4A, SLC19A1, CDKN1B, ENSG00000223910,
TAB3, BRD8, TBC1D31, CALR, ENSG00000235494, UBXN10, RTN3, RPL30, DPY19L3-DT, ENSG00000198948, PGP, IFT74, MOCS3, MYOM1, YBX3, HBG2, ENSG00000268173, TRAPPC2, ZFP3, OSBPL8, AC016773.1, Z99943.1, ABCC5-AS1, SETMAR, YPEL4,
ENSG00000260274, ENSG00000235021, FAXDC2, SUCLA2-AS1, PDIK1L, THUMPD2, NCBP2AS2, AC243571.2, MAK16, NAV2, RAP1B, YIPF3, DENND3, ZNF408, ENSG00000260729, SLC9D1, TM9SF2, PDK1, PSTPIP2, CFAP36, KLF7, ARFGAP3, RNA5SP284, GSK3B, AC079305.1,
TMEM106B, NDFIP2-AS1, ANKRD44, DLEU2, B4GALT5, HMGB3P29, AP000944.1, ODAD3, CHMP5, ARHGAP18, TP53, GGT7, LINC01426, TNFAIP8, H1-10, RPL12, ITGB4, PPP1R8, ANP32A, ERFE, LINC01482, ADAP2, EMC7, SPAG5, DOCK10,
HNRNPA0, CAPN3, SIMC1, WDR76, TOR1A, AC135012.2, ADORA2A, TMEM65, SPEN, ATP6V0E2, AL354919.2, UBR3, CFAP263, FHL1P1, KBTBD2, KRT10-AS1, GARRE1, AC073842.2, TAF9, PDS5B, LRRC51, TEAD3, TMEM170A, ADK, AC008403.3,
EIF4E3, OR56A4, DMTN, TRIM23, TFCP2, AFDN, PABPC1, LOC101930100, ENSG00000260851, CIMIP5, C2CD2L, FTO, ELOC, SHOC1, XPC, KIAA1143, SLC2A3, SLC8B1, SERPINB9, AC010319.3, ZSWIM6, ASB13, B4GAT1-DT, CYTH4, GALK2,
TMEM63B, SEC61A1, NSD3, LRRC47, VPS33A, EDRF1, TJAP1, SMARCAL1, ZBTB17, ENSG00000254427, ADIPOR2, YOD1, TMEM175, CDC42SE1, COQ5, AC138393.3, RNU7-77P, ENSG00000214646, THAP10, AC007728.3, LRP5, DSTYK, TMX2, MTHFD2, PEX26,
ZNF256, HERC1, KRR1, NUP153, ALKBH6, MRFAP1L1, STPG2, ENSG00000266984, RAB32, ENSG00000237786, AC125603.3, ENSG00000270299, AL162386.2, ENSG00000258101, MGST3, ATP6V1G2, ENSG00000246250, LINC01732, KMT5C, MRGBP, HMBS, AC034102.6, ZNF572, AC008443.4, SLC33A2,
ENSG00000257488, SRD5A1, MTMR3, USF2, ZMYM4, ENSG00000232298, CGB2, TBC1D17, AC013394.1, IGF1R, DTNB, LRRC56, ENSG00000236269, SLC39A13, ELP2, TMEM9, AGFG1, LINC01124, ENSG00000240790, ENSG00000257303, ALPK1, AC117383.1, CLN8, TAOK3, CDC25C,
ZNF207, CP, TBXA2R, STK33, VPS4B, WARS1, GPR176, ENSG00000279879, PCID2, UQCR11, LIMK2, ZNF385D-AS1, ENSG00000252408, ZNF143, SEC14L5, GMPR, PPP1R13L, RARA, TP53TG1, ZMIZ1, PLEKHG2, OPN4, GTF2B, PRKAR1B-AS2, RPL18,
PTP4A2, DROSHA, ZNF600, SERTAD1, IGF2BP2, NRP1, TMT1A, INTS12, ZNF548, VTI1A, ATF1, CFAP96, SP4, MIR142HG, ABHD18, ARF6, GLUL, NFYC, VPS26A, SCAPER, RAB8A, PRR12, AC073508.3, IFT172, ENSG00000237980,
COX6CP5, YY1, PIBF1, CASP6, CRHR1, HSP90AA1, NUDT2, POLL, AL357078.1, PRAME-AS, CHCT1, POLG2, YAE1-DT, ALDH4A1, BAG2, ENSG00000270982, ABHD2, CDK11A, UTP23, VPS25, TMEM82, TIMM17A, PTS, AC011473.3, TTC38,
WWOX, AC022364.1, PARD6B, PRELID3A, PPP2R5A, LINC02772, PTPN11, BBS4, TOMM6, DDX19B, PHC3, TSLIG3B, RPS10, ALG11, GARIN5A, LOC124906712, RNU1-19P, INTS1, DCP2, MCTS1, CENPH, ZNF805, ENSG00000141858, HSPB1, ACD,
SNU13, CLASP2, SOX2-OT, SDHAF3, CCT6P1, CFAP107, SNORA21, RBKS, CACHD1, ITGA7, CEMIP2, CPEB2, MLXIPL, ZNF511-PRAP1, ENSG00000228288, MTCH1, PRIM2, MIR3912, ALOXE3, ENSG00000231304, RNVU1-34, RNU4-84P, KAT7, ENSG00000238132, IDH1,
ENSG00000279744, USP10, AC127002.2, ZNF511, OBSL1, NBR2, MSL3, YWHAB, ENSG00000258539, ANKZF1, FGF14-IT1, NDUFAF7, NAALADL2, EME2, SS18L1, ACTR2, XKR6, MXD4, TMEM18, CLCN3, ENSG00000267188, PRPF31, DMPK, TIPARP, ODC1,
H2AC17, TMIGD3, INTS6-AS1, MSANTD2-AS1, ZNF561-AS1, SDCCAG8, ENSG00000273106, ZFAND3, RBM27-POU4F3, EXOSC2, BPGM, ZNF324, HAND2-AS1, PPIB, NEK11, CCNQ, LRP6, CHCHD2P1, GOLGA7B-DT, AKTIP, STC2, ATP6V1B2, ENSG00000214439, POLH, CHIT1,
HGS, AC116025.2, ANKRD24, SRGAP2, ACIN1, SLC25A22, MED20, MTX3, SEMA4D, RPL7, ZNF8-ERVK3-1, MORC2, CPEB1-AS1, CDK6-AS1, CTTN, ZNFX1, SRSF5, HTRA2, PGGT1B, MCRIP1, CYP4X1, OTUD3, ENSG00000166848, PTGR3, NAA20,
KIF23, SHF, GFOD1, CASC3, RACGAP1, MKS1, MED25, HSPE1-MOB4, LINC01206, SNRNP70, KAT8, C5orf24, STAP2, ENSG00000176222, USP47, PRKCA, ENSG00000261647, DUS3L, SLC1A5, TRIM38, CDC42BPB, ZFAS1, KNG1, FAM20B, PCSK6,
RPL26P33, CMPK1, SPINDOC, AC084211.1, PALS1, OSBPL9, NUTM1, CTXN2, PEX10, RAD1, MRM2, MTMR9, ENSG00000271495, RBM4B, FTH1, WDR12, ENSG00000223777, TRAPPC1, PIK3CA, ENSG00000268858, EOLA1, PABIR1, MRPL17, ENTPD6, TMEM41B,
EOLA1-DT, MDH2, ENSG00000279446, SRSF11, NAT9, ZNF559, BMS1P1, LINC01194, GABRB3, SLC48A1, NRBP2, PRIM1, ENSG00000278324, ARHGEF1, MGME1, TTC41P, KDM6A, ADAMTS6, ERMARD, NNMT, USP25, ATP5ME, IRAG1-AS1, WASHC4, SNX30,
LARP4, TXN2, MTERF1, AC093512.1, U2SURP, ENSG00000267174, TTC12-DT, MED16, CRTC3, ZNF367, LOC107984948, SFI1, SUGT1P4-STRA6LP, MOB4, AC008738.1, LINC01353, RELT, ACOT13, PAK2, PA2G4, ZNF428, B4GALT7, LYRM4, GYS1, ENSG00000234509,
SH3BP5, ACAD8, AC009812.1, RNASEH2B, MYO1A, EXOSC8, SNX11, ACP5, LINC02577, ENSG00000259053, GOSR2, ADO, DDX5, RSL24D1, LOC100419318, RNA5SP89, LASP1, ZBED5-AS1, GDI2, YWHAZ, ZNF425, ENSG00000224043, PTPA, ZFP14, PTPRF,
H2AZ2, ZNF626, AD000671.3, RPS9P3, EPS15, AC009779.5, SPTAN1, IQCF2, HACD2, CCDC22, ENSG00000272994, CBX3, ZKSCAN5, CD63, GPRC5C, AL160006.1, MDN1, LINC02583, UGDH, PUS10, MIR4519, MAGOHB, ICAM2, GRHL1, ENSG00000255835,
UBE4B, GAR1-DT, FAM133GP, FOXO4, ANKRD46, RTN2, ENSG00000224063, ENSG00000228737, ATP13A1, HIPK1-AS1, RPTOR, DYRK3-AS1, MIR4664, NFE2L3, MCPH1-DT, ZNF684, MON1A, ENSG00000272894, NFKBIE, CEP76, LOC124906209, RPS28, PTBP3, ZNF772, MTFR1L,
HDAC4, ENSG00000271576, ENSG00000204003, AC073263.2, NDUFA11, AL033528.2, LRIF1, GUSBP2, TLE6, DUSP16, TRAJ47, TMEM9B, CASS4, RUNDC3A, SOSTDC1, ARID5A, ENSG00000244479, FOXRED2, PNPT1, TMEM101, PHYKPL, DLGAP4-AS1, LINC01089, REEP3, MIR6790,
MLF2, SASS6, NAA50, PDRG1, EEPD1, PDE11A, LOC100287148, MRPL44, YWHAG, ENSG00000141979, S100A16, CALM2, ZNF551, DNAJC8, FNBP1L, SRP54, ENSG00000280006, LSM10, RNU6-1219P, ENSG00000260430, TIMM8A, LOC122526780, SNORD60, B3GAT3, SAMD14,
TDG, SNAPC3, PGCKA1, CAPN15, COX6A1, AP2A2, AC019349.1, C10orf143, GTSE1-DT, TMEM254, AC092839.2, ACOX2, CCDC7, MGAT1, KAT6A, LPO, RNU2-37P, ENSG00000245552, FAAP20, PIK3AP1, SPTBN1, AL121992.2, ENSG00000229927, RNU7-1, PLEKHA1,
MRTO4, APOM, LDHD, FAAP100, RNA5S12, POLR2G, SLC26A1, KNL1, PDHX, TTPAL, U91328.3, SPOUT1, ZNF528-AS1, RN7SKP91, ZNF81, ELOVL2, CEP83, UBE3A, CRISP1, SETD9, TSSK6, CCDC88A, ECSIT, UBXN1, ENSG00000249141,
CSNK1A1, DISC1, TTC23L, STRIP2, ENSG00000245059, C10orf88, CCDC174, PYM1, C8orf88, DVL3, TOR1AIP1, EIF3J-DT, ASL, TADA1, RAD51D, CNST, ZNF512, MBLAC1, ENSG00000230185, ENSG00000251001, ZYG11B, RPL35, MRPS25, ANAPC16, ZNF473,
APBB2, GDPD5, LINC01257, STRAP, SCRN3, MORC3, RNU7-195P, BRAP, NUP35, RPS27, CASP7, TOP2B, RAB30, C17orf75, R3HDM1, SUSD4, MCUR1, ZNF488, ATXN7L1, IFT80, DPH5-DT, CFAP45, RBCK1, ZNF391, ENSG00000228340,
SMAD7, CYTH1, IZUMO4, ZNF799, ENSG00000204685, TNFRSF10A-DT, UBR4, QTRT2, TCOF1, ATP6V1G1, CILP, NAA35, LINC01535, GRK2, DDX39B, MYO9A, ACHE, ABCA5, SF3A3, ENSG00000226536, AARS2, MPZL3, IL21R, USO1, NPAT,
ZNF426, BTK, BTBD9, ENSG00000259595, ENSG00000250762, ABHD17B, U2SURP-AS1, ZNF688, RUNX2, ADGRG3, PUM1, SMC1A, ANTXR1, XPO6, NUDCD1, COX20, FAUP4, MTIF2, LINC01128, RPS13, PCGF3, PLEKHJ1, DNAI4, ATF4, DCUN1D2,
ATP5MJ, RUVBL1-AS1, EXTL3, AC103724.3, VDR, EGLN3, PCNA, NEK10, ETV5, NFIX, RC3H1, ESR2, ZFP37, CISD1, ENSG00000119812, SCN2A, COPS6, RMDN3, ANXA4, PDE4C, GJC3, ENSG00000278217, ESCO1, PPP1R37, NAIF1,
ELN-AS1, SNORA44, CDH23, CEP63, MIR3609, ATG12, GMFG, SMG1P1, ENSG00000267986, ASXL1, SLC38A10, RNASEK-C17orf49, NUDT13, AC092944.1, MAN2A2, STK4, USP34-DT, PLEKHA8, FABP5P3, ENSG00000279827, TRAK2, EIF4A1, ENSG00000223734, PHOSPHO2, GNB1L,
NOL12, SEC22C, RPL17P41, LINC02777, VWA8, ADTRP, FKBP8, INSYN2B, CD70, LINC02800, CNTRL, TMA16, ENSG00000267265, CD164, KYAT1, ENSG00000187695, RAP1GDS1, VAMP8, DDX54, PRORP, PTPRU, AC009163.7, RRAS2, ENSG00000278050, TRPM7,
BECN1, BRF2, DLD, TMEM79, TYW2, CLTCL1, ZSWIM8, TBL2, SIGLEC6, BMERB1, SIPA1, DRC9, PRELID1, C1orf216, GORASP2, ENSG00000269533, ZNF792, MIR548AV, PTCD3, DPY19L4, FGF14-AS2, COQ3, ADCK5, SLC2A1-DT, LHPP,
ENSG00000255045, TMEM43, AL158847.1, POLE2, EHBP1, ENSG00000255145, TSR3, CASP10, SETD3, OSGIN1, WARS2-AS1, MIR520G, NACC1, NRG1, PSMA5, CASKIN2, TRIP13, ATP8B1-AS1, ENSG00000163602, LOC100652758, EIF2AK3, SNRNP27, SOX13, ENSG00000215878, GSPT1,
DNAJC27-AS1, U62317.1, DPH5, PPP3R1, ENSG00000242337, MYO15B, AP2B1, SULT6B1, STK40, LOC124903629, ENSG00000279565, OPA1, SLC61A1, SBF2, IP6K1, CCDC9, CDC14B, CCDC28A, NOS2P4, ENSG00000259235, MTX2, NHLRC4, METTL14-DT, NUDT22, AL034397.2,
NHERF1, AGPAT5, CYP2R1, SNRNP40, AOX1, ARHGEF10, TMEM135, TERF2, AKR1A1, TMEM14B-DT, PPP1R3E, DNAJC28, EIF1, RNASEH1, MKRN2, SNX29P2, AP001267.1, TTC17, MAT2B, PPM1B, CNTNAP2, PIGU, CDC20-DT, AC090844.2, TXK,
RNF141, AC010271.2, ENSG00000215838, PCGF3-AS1, ENSG00000206549, PRDM4, DNAJC17, CLCC1, ENSG00000259709, ENSG00000272647, CFAP43, DRC4, RNU1-8P, RAB40C, UFC1, RNA5SP174, FAM222A, SIRT5, SMARCC1, ZNF225-AS1, LOC105372430, FEM1B, OXLD1, RNASE11, METTL1,
SFSWAP, ZFHX2, CAPG, RFX3, ENSG00000255054, VCL, MFHAS1, MAP4K5, MARK3, ENSG00000225126, HSPA1A, TXNDC11, MRPL24, PRDM8, DHX15, PBX2, SIK2, CTNNA2, PODXL2, LOC124900196, AC012615.1, ENSG00000255679, WDR35, DENND2B, COPS8-DT,
CHSY1, SHARPIN, ACAP2, PSMD8, UAP1L1, ZNF529, BRD10, SUMO1, CARS2, PGLYRP2, SLC22A15, SGK1, AL645924.1, PBX3, ORC2, ZNF584, UBL7-DT, SMPD3, ENSG00000244627, TMEM258, MT2A, ZNF24, NKIRAS2, ABCA11P, TAF7,
RNA5SP528, RPS26, LRRCC1, DIDO1, UQCC4, PLOD1, ULK4, ZNF740, HERPUD2, CHCHD2, KLF1, TNKS2, ENSG00000244480, SCYL3, GIRGL, RMDN2, MAPK1IP1L, IGLV9-49, AC015911.2, RGS20, IMMP2L, F11-AS1, NUDT21, ACSBG2, RRAGA,
COX7C, ALKBH4, AP001005.3, ABHD15, DDA1, PRPF3, TADA3, G6PD, CDH24, AC013726.1, SP2, KATNBL1, RPL32P3, TRAPPC8, NOSTRIN, DDX3X, EI24, LCOR, RNF32, YPEL3, RSRC1, ELOB, ENSG00000283580, PDPK1, SUGCT,
RPS12, TP53I13, COLEC11, ZNF470-DT, TKFC, TMEM120A, MIR548Y, DET1, LARP4B, MIR4515, MIR5188, NDUFB6, HCLS1, MEI1, KLHL42, AC026726.1, E2F3, MASP1, MTCO3P12, METTL2A, EML3, SLC25A19, SZT2, C16orf95, ENSG00000273345,
LBX2, CROT, Vault-3, USP42, MTHFD1L, GLIPR1, AL135905.1, UFL1, PTP4A1, CFAP73, C12orf56, ENSG00000254067, QNG1, IPO7, RNASET2, LOC100288637, MRPS26, ZFP28-DT, TOMM7, CALHM4, CSNK1G3, LGR6, WDCP, DDX23, IRF2BP2
